spermidine:coumaroyl CoA N-acyltransferase activity
Arabidopsis thaliana, Gene Ontology annotations

Catalysis of the transfer of a coumaroyl group to a nitrogen atom on the spermidine molecule.

Identifier: GO:0080073
Parent terms: is a acyltransferase activity, transferring groups other than amino-acyl groups
Aspect: molecular function
Evidence codes: IDA direct assay

Genes annotated directly (2):
- AT2G25150 (HXXXD-type acyl-transferase family protein): enables, IDA PMID:19168716
- SHT (spermidine hydroxycinnamoyl transferase): enables, IDA PMID:19077165
